# Kerion celsi

Organism: Homo sapiens
Source: Enrichr library Rare Diseases GeneRIF Gene Lists
Set type: genes associated with a disease
Resource: https://www.ncbi.nlm.nih.gov/gene/about-generif

Genes (14):
CDH1, TGFB1, XRCC5, TGFBR2, PTEN, CCND1, NLRP3, CDKN2A, XRCC1, XRCC3, HLA-B, NF2, ERCC2, KRAS
